Organism: Drosophila melanogaster
Source: Alliance of Genome Resources disease annotations
Evidence codes: IEA electronic annotation

Associated genes (1):
- Irk1 (Inwardly rectifying potassium channel 1): implicated via orthology, IEA based on KCNJ11 (Hsa)

Disease: familial hyperinsulinemic hypoglycemia 2
A hyperinsulinemic hypoglycemia characterized by autosomal recessive inheritance of severe hyperinsulinemic hypoglycemia that is resistant to diazoxide treatment that has material basis in mutation in the KCNJ11 gene on chromosome 11p15.1.
Identifier: DOID:0070218
Synonyms: autosomal recessive hyperinsulinemic hypoglycemia due to Kir6.2 deficiency; HHF2
Parent terms: is a autosomal dominant disease; is a autosomal recessive disease; is a hyperinsulinemic hypoglycemia
